M2 POLARIZATION
Homo sapiens, Enrichr library Enrichr Users Contributed Lists 2020

Set type: gene lists contributed by users
Resource: https://maayanlab.cloud/Enrichr

Genes (68):
ABCD2 ABLIM1 ABTB2 AK2 ALS2CL ARG1 ARHGAP26 B3GNT7 BATF3 CASP6 CCL24 CDH1 CEACAM19 CH25H CSRNP1 DUSP4 FAM181B FAM20C FCHSD2 FLT1 FRMD4B FRMD6 GADD45A HBEGF HEBP2
HSPH1 IER5L IGSF3 IL1R1 IL20RB IRF4 ITSN1 JUND LARS2 LDLRAD3 MRPS34 NFIL3 NFKB1 NRG1 PFKFB4 PIM3 PLEKHF1 PLK3 PPARG PPP2R3A PRPS1 RAB15 RAB3IL1 RHBDF2 RIPK2
RNF19B SDC4 SHB SLAMF1 SLC30A4 SLC7A2 SMAP2 ST8SIA1 TARM1 TBC1D16 TFEC TLE1 TLR8 TMCC2 TMEM26 TUBA8 WDFY2 YWHAZ
